MYOG (myogenin)
Homo sapiens, ChEA3 tissue library, osteoblast

Content: genes co-expressed with the factor in samples of this tissue

Co-expressed genes (300):
LBX1, PAX7, MEPE, RP11-408E5.4, AC006548.26, AC073464.11, AP000362.1, CASP1P1, CH17-60O17.1, CH17-60O17.4, CTD-2272G21.1, CTD-2526L21.2, CTD-2587H24.4, CTD-2651B20.2, CYP4F32P, DUX4L10, DUX4L11, DUX4L14, DUX4L15, ENSAP3, FAM8A3P, FGFR1OP2P1, GKN3P, HBZ, HMGB1P29,
IGHV3-79, IGLV3-29, IGLV7-46, KRTAP8-2P, MGAT2P1, MRPL50P1, MTCO2P4, MYCLP2, NCOR1P3, OR8S21P, PPP1R2P5, RP11-1149M3.2, RP11-130N24.2, RP11-16F15.4, RP11-179A10.3, RP11-197B12.1, RP11-294C11.11, RP11-300I6.5, RP11-366M4.14, RP11-432M8.19, RP11-544M22.3, RP11-636N17.1, RP11-983G14.2, RP4-607J2.1, RPP40P2,
SSR1P2, TRBV12-2, TRIM43CP, UGT1A5, USP17L12, USP17L21, VDAC1P12, VN1R91P, MAGEB2, UNCX, GAGE12C, GAGE12D, IGHV3-42, LA16C-349E11.1, PPP1R26P3, RP1-66C13.4, RP11-294C11.3, RPL7P3, TRIM51BP, IRS4, MYOD1, SHD, VGLL2, RP6-24A23.6, GATA5,
MYF5, OR10R3P, RAPSN, GPR179, F13A1, RP1-302G2.5, WT1, ELAVL2, RP11-320N7.1, TAC3, AC006022.4, AF238380.8, FAM166AP1, FGF4, FIGLA, IL6RP1, MS4A13, OR7E83P, RP11-230C9.1, RP5-1100H13.3, RP5-831C21.1, SPIC, TRIM49D1, YY1P1, TNNI1,
MSTN, CHRND, C6orf15, ASB5, MYMK, ACTC1, KCNH2, MYL1, MYH7, NCAPGP2, XAGE1A, MYL2, L1CAM, BECN2, UTF1, POU4F1, FNDC5, NPY5R, NKX2-1, ALPK3, MYBPC1, SMYD1, BPIFA1, GABRA3, CDH15,
SOX8, ADGRA1, CIR1P2, HOXB8, PAGE2, OR2W3, HOXB6, NOP56P2, PRAME, NGFR, WNT3A, CHRNA1, AVPR2, EPHA7, LHX6, KCNQ2, BEND4, MAGEB6, KLHL41, CDX2, DUSP9, MNX1, HOXB5, SGCA, TNNT2,
HMX1, PRRT4, UTS2R, SFRP5, MYL11, XIRP2, CAMKV, MMP9, SBK2, ACTA1, MYO18B, NKX2-4, HS3ST5, CAV3, CT45A10, RP11-775A1.2, KLK8, FOXD3, PRR35, RP11-723C11.2, GZMB, DUSP13B, SAGE1, SOX21, NNAT,
ARPP21, FITM1, NRAP, HOXB9, CKM, FLT4, JPH1, MB, HOXB3, GALNT13, TNFRSF13C, SP9, DUX4L13, GH2, IGHVII-65-1, CBFA2T3, NES, MYBPH, MAPK15, TCF15, TNNC1, AMH, IGFBPL1, MYO3A, GATA4,
MAGEA2, KLHL40, MAGEA1, CHRNG, PAGE5, ACTB, ELMOD1, TRIM58, HOOK1, GATM, OLIG2, PITX3, MUSK, RBFOX1, ARHGAP4, MYF6, BMP7, MPO, VASH2, FXYD6, MGAT5B, AC079987.2, RP13-26D14.2, TRGV2, NKX3-2,
MEGF10, FAM163B, RP11-551L14.8, EN2, CHRNA4, LRRC17, MAGEA4, TP73, RASGRF1, FGFR4, PRF1, TNNT3, MYCL, SFTA3, RP1-85D24.1, MATK, LAD1, HAND1, PRDM13, LHX1, SMPX, NKAIN4, DLL1, LTK, DOK7,
COX6A2, ILF3, GABRQ, QRFPR, LIN28B, TBX20, CA2, GPC2, CHRNB1, TMEM229A, IGKV1OR-2, GBX1, FOLR1, NKX1-2, NCAM1, FRMPD1, KCNJ4, LYPD6, OR2T8, NUP210P1, RP11-169D4.4, RPL23AP28, BHLHE23, CARD18, GRPEL2P3,
IGHV7-81, IGLC3, OR2AT2P, OR7E163P, RP11-273P3.1, RP11-63E5.1, CRPP1, RP11-641A6.8, SCGB1C1, TRDV2, TRIM55, VSIG2, HBB, COBL, PDX1, RP11-415I12.2, HOXB4, MEIOB, OR4F4, SLF2, NUCKS1, PRPH, CTD-2318O12.1, BSN, WNK2
